Organism: Drosophila melanogaster
Source: Gene Ontology annotations
Aspect: molecular function
Evidence codes: IBA biological aspect of ancestor; IEA electronic annotation; ISS sequence or structural similarity

Genes annotated directly (1):
- Dpm1: enables, IEA; ISS; IBA

GO term: dolichyl-phosphate beta-D-mannosyltransferase activity
Catalysis of the reaction: GDP-mannose + dolichyl phosphate = GDP + dolichyl D-mannosyl phosphate.
Identifier: GO:0004582
Synonyms: dolichol-phosphate-mannose synthase activity; DPM synthase activity
Parent terms: is a mannosyltransferase activity
